GOT1 (Homo sapiens): relations recorded in MSigDB transcription factor motif sets

GOT1 has its expression controlled by CEBPA; CEBPB; ESRRA; MAZ; NF1; RREB1.